Organism: Saccharomyces cerevisiae
Source: YeastEnrichr library GO Cellular Component 2018
Set type: genes annotated to a Gene Ontology cellular component

Genes (59):
- AGX1 (alanine--glyoxylate transaminase)
- ERG8 (phosphomevalonate kinase)
- RMD5 (ubiquitin-protein ligase RMD5)
- MDH3 (malate dehydrogenase MDH3)
- MLS1 (malate synthase MLS1)
- PEX4 (E2 ubiquitin-protein ligase peroxin 4)
- FAT1 (long-chain fatty acid transporter FAT1)
- ATG36 (Atg36p)
- ECI1 (dodecenoyl-CoA isomerase)
- SEC20 (Sec20p)
- OPT2 (Opt2p)
- PEX7 (Pex7p)
- PEX3 (Pex3p)
- CTA1 (catalase A)
- STR3 (cystathionine beta-lyase STR3)
- MTC4 (Mtc4p)
- PCD1 (8-oxo-dGTP diphosphatase)
- DSL1 (Dsl1p)
- PEX9 (Pex9p)
- MGM1 (dynamin-related GTPase MGM1)
- GTO1 (omega-class glutathione transferase)
- RHO1 (Rho family GTPase RHO1)
- SEC39 (Sec39p)
- TES1 (palmitoyl-CoA hydrolase)
- PXP1 (putative indolepyruvate decarboxylase family protein)
- PXP2 (Pxp2p)
- DAL7 (malate synthase DAL7)
- POT1 (acetyl-CoA C-acyltransferase)
- GPD1 (glycerol-3-phosphate dehydrogenase (NAD(+)) GPD1)
- PXA2 (ATP-binding cassette long-chain fatty acid transporter PXA2)
- VPS1 (dynamin-like GTPase VPS1)
- PEX21 (Pex21p)
- DCI1 (putative dodecenoyl-CoA isomerase DCI1)
- IDP3 (isocitrate dehydrogenase (NADP(+)) IDP3)
- FOX2 (bifunctional hydroxyacyl-CoA dehydrogenase/enoyl-CoA hydratase FOX2)
- AHP1 (thioredoxin peroxidase AHP1)
- INP2 (Inp2p)
- FAA2 (medium-chain fatty acid-CoA ligase FAA2)
- CAT2 (carnitine O-acetyltransferase CAT2)
- PEX6 (AAA family ATPase peroxin 6)
- FIS1 (Fis1p)
- INP1 (Inp1p)
- PEX18 (Pex18p)
- AAT2 (aspartate transaminase AAT2)
- UBP15 (ubiquitin-specific protease UBP15)
- PEX29 (Pex29p)
- VPS34 (phosphatidylinositol 3-kinase VPS34)
- NPY1 (NAD(+) diphosphatase)
- YIL089W (uncharacterized protein)
- PEX5 (Pex5p)
- CIT2 (citrate (Si)-synthase CIT2)
- BET4 (Rab geranylgeranyltransferase BET4)
- POX1 (acyl-CoA oxidase)
- PEX1 (AAA family ATPase peroxin 1)
- PNC1 (nicotinamidase)
- PEX30 (peroxisome biogenesis protein)
- DNM1 (dynamin-related GTPase DNM1)
- DYN2 (dynein light chain)
- CTT1 (catalase T)

Gene list: microbody (GO:0042579)
